Relations of Homo sapiens JUNB in curated interaction databases, through Pathway Commons

JUNB interacts with APLP2 (IntAct/BioGRID) [PMID 20195357]; AR (BIND) [PMID 16137620]; ARHGEF1 (BioGRID) [PMID 33961781]; ARIH1 (IntAct/BioGRID) [PMID 28514442, 33961781]; ARK2N (IntAct/BioGRID) [PMID 28514442, 33961781]; ATF1 (BioGRID) [PMID 26344197]; ATF2 (BIND/IntAct/BioGRID) [PMID 12805554, 15546613, 16511568, 20102225, 28514442, 33961781]; ATF3 (BIND/IntAct/BioGRID) [PMID 12805554, 20102225, 23661758, 28514442, 30833792, 33961781]; ATF4 (IntAct/BioGRID) [PMID 21988832, 23661758]; ATF7 (BIND/IntAct/BioGRID) [PMID 12805554, 20102225, 28514442, 33961781]; BATF (BIND/IntAct/BioGRID/HPRD) [PMID 8570175, 8954125, 12805554, 18692475, 20102225, 21516116 and 7 more]; BATF2 (IntAct/BioGRID) [PMID 21988832, 23661758]; BATF3 (BIND/IntAct/BioGRID) [PMID 12805554, 20102225, 20211142, 23661758, 28514442, 33961781 and 1 more]; BCL6 (BioGRID/HPRD) [PMID 12165517]; BCL7B (BioGRID) [PMID 33961781]; BDNF (IntAct/BioGRID) [PMID 21988832]; BLVRA (BIND) [PMID 16137620]; BRCA1 (BIND/IntAct/DIP/BioGRID/HPRD) [PMID 12080089, 18259752, 25184681, 28514442, 33961781]; BRCC3 (BioGRID) [PMID 33961781]; BRD4 (BioGRID) [PMID 32416067]; BTN2A1 (HPRD) [PMID 16189514]; CARM1 (BIND) [PMID 16137620]; CDC6 (BIND) [PMID 16109380]; CENPQ (BioGRID) [PMID 33961781]; CHAT (IntAct) [PMID 32814053].
JUNB interacts with CLDN11 (BIND) [PMID 15924147]; CLU (BIND) [PMID 16098468]; COP1 (IntAct/BioGRID) [PMID 25117710, 28514442, 33961781]; COPS7A (BioGRID) [PMID 33961781]; COPS7B (IntAct/BioGRID) [PMID 28514442, 33961781]; CREB5 (BIND/IntAct/BioGRID) [PMID 12805554, 28514442, 33961781]; CREBBP (BIND/BioGRID) [PMID 15025563, 15829968]; CTNNB1 (BIND) [PMID 15829968]; DDIT3 (IntAct/BioGRID) [PMID 20102225, 23661758]; DET1 (IntAct/BioGRID) [PMID 28514442, 33961781]; DNMT3L (BioGRID) [PMID 24952347]; E2F4 (BIND) [PMID 11799067, 15525513, 15782160]; EGR1 (IntAct/BioGRID) [PMID 26496610]; EIF1AX (BioGRID) [PMID 33961781]; EIF3J (BioGRID) [PMID 33961781]; EP300 (BIND/BioGRID) [PMID 15308641, 16137620, 17510411, 21937452]; ESR1 (BIND/IntAct/BioGRID/HPRD) [PMID 11477071, 31527615]; FANCD2 (BioGRID) [PMID 31180492]; FBXO11 (BioGRID) [PMID 33961781]; FGFR3 (IntAct) [PMID 32814053]; FMO2 (BioGRID) [PMID 22242598]; FOS (BIND/IntAct/DIP/BioGRID/HPRD) [PMID 1406655, 12805554, 16511568, 18048365, 20102225, 20195357 and 11 more]; FOSB (BIND/IntAct/DIP/BioGRID/HPRD) [PMID 12371906, 12805554, 18048365, 22308434, 28514442, 32296183 and 2 more]; FOSL1 (BIND/IntAct/BioGRID/HPRD) [PMID 12371906, 12805554, 16189514, 23661758, 24029232, 32296183 and 1 more]; FOSL2 (BIND/IntAct/DIP/BioGRID/HPRD) [PMID 12805554, 14499865, 19321746, 20102225, 22308434, 26186194 and 4 more].
JUNB interacts with GOLGA3 (BioGRID) [PMID 35831314]; GOPC (IntAct/BioGRID) [PMID 28514442, 33961781]; GPKOW (BioGRID) [PMID 33961781]; H4C1 (BioGRID) [PMID 30804502]; H4C11 (BioGRID) [PMID 30804502]; H4C12 (BioGRID) [PMID 30804502]; H4C13 (BioGRID) [PMID 30804502]; H4C14 (BioGRID) [PMID 30804502]; H4C15 (BioGRID) [PMID 30804502]; H4C16 (BioGRID) [PMID 30804502]; H4C2 (BioGRID) [PMID 30804502]; H4C3 (BioGRID) [PMID 30804502]; H4C4 (BioGRID) [PMID 30804502]; H4C5 (BioGRID) [PMID 30804502]; H4C6 (BioGRID) [PMID 30804502]; H4C8 (BioGRID) [PMID 30804502]; H4C9 (BioGRID) [PMID 30804502]; HMGA1 (BIND) [PMID 15924147]; HNF4A (BIND) [PMID 14988562]; HOXA7 (IntAct/BioGRID) [PMID 21988832]; IL2 (IntAct) [PMID 18769450]; INTS12 (BioGRID) [PMID 33961781]; ITCH (BioGRID) [PMID 27245101, 28747490]; JDP2 (IntAct/HPRD) [PMID 9154808, 18671972, 20211142]; JUN (BIND/IntAct/DIP/BioGRID) [PMID 15240010, 15546613, 19553068, 22308434, 25609649, 28514442 and 2 more].
JUNB interacts with JUND (IntAct/BioGRID) [PMID 28514442, 33961781, 35831314]; KAT5 (BIND) [PMID 15829968]; KIF14 (BioGRID) [PMID 31586073]; MAF (IntAct) [PMID 23661758]; MAFG (BIND) [PMID 12805554]; MAFK (BIND) [PMID 12805554]; MAP2 (IntAct/BioGRID) [PMID 20195357]; MAPK14 (HPRD) [PMID 9889198]; MAPK6 (IntAct/BioGRID) [PMID 21988832]; MAPK8 (BioGRID/HPRD) [PMID 9405416]; MAPK9 (BioGRID) [PMID 8654373, 8945519]; MBD3 (BIND) [PMID 14633992]; MCM5 (BIND) [PMID 16109380]; MECOM (IntAct/DIP/BioGRID) [PMID 22308434, 23858473]; MECP2 (BIND) [PMID 14633992]; MED1 (BIND) [PMID 16137620]; MYC (BioGRID) [PMID 35013218, 36424410]; MYCN (BioGRID) [PMID 35013218]; NBR1 (IntAct/BioGRID) [PMID 28514442, 33961781]; NCOA1 (BIND) [PMID 16137620]; NCOA2 (BIND) [PMID 16137620]; NCOA3 (BIND) [PMID 16137620]; NDE1 (IntAct/BioGRID) [PMID 28514442, 33961781]; NEK4 (IntAct/BioGRID) [PMID 25798074]; NEU1 (IntAct/BioGRID) [PMID 21988832].
JUNB interacts with NFATC1 (BioGRID) [PMID 27637333]; NFATC2 (BioGRID) [PMID 27637333]; NFE2L1 (HPRD) [PMID 9872330]; NINL (IntAct/BioGRID) [PMID 16189514]; NKX2-1 (BioGRID) [PMID 28192407]; NPM1 (BioGRID) [PMID 21822216]; NUCB2 (IntAct/BioGRID) [PMID 28514442, 33961781]; ORC1 (BIND) [PMID 16109380]; ORC2 (BIND) [PMID 15910003, 16109380]; ORC4 (BIND) [PMID 16109380]; P2RY6 (BioGRID) [PMID 30833792]; PARP2 (BioGRID) [PMID 33961781]; PKIA (IntAct/BioGRID) [PMID 20195357]; PKN2 (BioGRID) [PMID 33961781]; PLCB3 (BioGRID) [PMID 33961781]; POLR2A (BIND) [PMID 15899964]; PPP1R12A (IntAct/BioGRID) [PMID 28514442, 33961781]; PRNP (BioGRID) [PMID 36543142]; PUS7 (BioGRID) [PMID 33961781]; RABGAP1L (BioGRID) [PMID 35320721]; RAD18 (IntAct/BioGRID) [PMID 28514442, 33961781]; RARA (BioGRID) [PMID 21822216]; RBL2 (BIND) [PMID 15525513]; RBM14 (BioGRID) [PMID 33961781]; RBM26 (IntAct/BioGRID) [PMID 30021884].
JUNB interacts with RUVBL1 (BIND/BioGRID) [PMID 15829968, 35831314]; SAT1 (BioGRID) [PMID 21988832]; SBDS (BioGRID) [PMID 33961781]; SCGN (BioGRID) [PMID 33961781]; SERPINB13 (BIND) [PMID 15829968]; SET (IntAct/BioGRID) [PMID 21988832]; SMAD3 (BioGRID/HPRD) [PMID 10220381, 10903323, 11402315, 11423983, 15084595]; SMAD4 (IntAct/BioGRID/HPRD) [PMID 10220381, 15231748]; SMARCA4 (BioGRID) [PMID 9128241, 14673171]; SMURF1 (BioGRID) [PMID 20200942]; SP1 (BIND) [PMID 15838506]; STK40 (IntAct/BioGRID) [PMID 28089446, 28514442, 33961781]; TAF1 (BIND) [PMID 15899964, 15988478]; TBP (BIND) [PMID 16137620]; TCERG1 (IntAct/BioGRID) [PMID 20195357]; TCL1A (IntAct/DIP/BioGRID) [PMID 19064921]; TDG (IntAct/BioGRID) [PMID 21988832]; TEDC1 (IntAct/BioGRID) [PMID 28514442, 33961781]; TLK2 (IntAct) [PMID 33323470]; TNIP2 (BioGRID) [PMID 27609421]; TOP3B (BioGRID) [PMID 35748872]; TP53 (BIND) [PMID 16009130]; TP73 (BIND) [PMID 15893728]; TPM3 (BioGRID) [PMID 33961781]; TRIB1 (IntAct/BioGRID) [PMID 28514442].
JUNB interacts with TUBB4B (BioGRID) [PMID 35831314]; UBA6 (BioGRID) [PMID 31575873]; UBC (IntAct) [PMID 19343052]; UBE2I (BioGRID) [PMID 31575873]; UQCC1 (BioGRID) [PMID 33961781]; USP24 (IntAct/BioGRID) [PMID 20195357]; USP4 (IntAct/BioGRID) [PMID 28514442, 33961781]; UTP25 (BioGRID) [PMID 33961781]; XRCC5 (BIND) [PMID 15910003]; YY1 (DIP/BioGRID) [PMID 17510411, 22308434]; ZNF595 (IntAct/BioGRID) [PMID 20195357]; ZNF773 (IntAct) [PMID 20195357]; ZSWIM9 (IntAct/BioGRID) [PMID 20195357].
JUNB is in a complex with ATF2 (IntAct) [PMID 14681455, 20102225, 23661758, 28186491, 31799611]; ATF3 (IntAct) [PMID 14681455, 23661758, 28186491, 32922364]; ATF4 (IntAct) [PMID 14681455, 23661758, 28186491, 28566324]; ATF7 (IntAct) [PMID 14681455, 20102225, 23661758, 28186491]; BATF (IntAct) [PMID 14681455, 23661758, 28186491, 29234109]; BATF2 (IntAct) [PMID 14681455, 23661758, 28186491]; BATF3 (IntAct) [PMID 14681455, 23661758, 28186491, 28659618].